Exocrine Pancreatic Insufficiency
Homo sapiens, Enrichr library GeDiPNet 2023

Set type: genes associated with a disease
Resource: http://gedipnet.bicnirrh.res.in/

Genes (51):
- ABCC8 (ATP binding cassette subfamily C member 8)
- APPL1 (adaptor protein, phosphotyrosine interacting with PH domain and leucine zipper 1)
- ARX (aristaless related homeobox)
- ATP6AP1 (ATPase H+ transporting accessory protein 1)
- BLK (BLK proto-oncogene, Src family tyrosine kinase)
- BPTF (bromodomain PHD finger transcription factor)
- BRCA1 (BRCA1 DNA repair associated)
- BRCA2 (BRCA2 DNA repair associated)
- CDKN2A (cyclin dependent kinase inhibitor 2A)
- CEL (carboxyl ester lipase)
- CELA3B (chymotrypsin like elastase 3B)
- CFTR (CF transmembrane conductance regulator)
- CLCA4 (chloride channel accessory 4)
- COX4I2 (cytochrome c oxidase subunit 4I2)
- CTNS (cystinosin, lysosomal cystine transporter)
- CTRC (chymotrypsin C)
- DCTN4 (dynactin subunit 4)
- DNAJC21 (DnaJ heat shock protein family (Hsp40) member C21)
- EFL1 (elongation factor like GTPase 1)
- EIF2AK3 (eukaryotic translation initiation factor 2 alpha kinase 3)
- FCGR2A (Fc gamma receptor IIa)
- GATA6 (GATA binding protein 6)
- GCK (glucokinase)
- HFE (homeostatic iron regulator)
- HNF1A (HNF1 homeobox A)
- HNF1B (HNF1 homeobox B)
- HNF4A (hepatocyte nuclear factor 4 alpha)
- INS (insulin)
- JAG1 (jagged canonical Notch ligand 1)
- KCNJ11 (potassium inwardly rectifying channel subfamily J member 11)
- KLF11 (KLF transcription factor 11)
- KRAS (KRas proto-oncogene, GTPase)
- MTOR (mechanistic target of rapamycin kinase)
- NEUROD1 (neuronal differentiation 1)
- OFD1 (OFD1 centriole and centriolar satellite protein)
- PALB2 (partner and localizer of BRCA2)
- PALLD (palladin, cytoskeletal associated protein)
- PAX4 (paired box 4)
- PDX1 (pancreatic and duodenal homeobox 1)
- PRSS1 (serine protease 1)
- PRSS2 (serine protease 2)
- PUF60 (poly(U) binding splicing factor 60)
- SBDS (SBDS ribosome maturation factor)
- SLC12A2 (solute carrier family 12 member 2)
- SMAD4 (SMAD family member 4)
- SPINK1 (serine peptidase inhibitor Kazal type 1)
- SRP54 (signal recognition particle 54)
- STX1A (syntaxin 1A)
- TGFB1 (transforming growth factor beta 1)
- TP53 (tumor protein p53)
- UBR1 (ubiquitin protein ligase E3 component n-recognin 1)
